# brainderived

Organism: Homo sapiens
Source: Harmonizome dataset GeneRIF Biological Term Annotations
Set type: biological term
Association: gene-biological term associations from literature-supported statements describing functions of genes
Measurement: association by literature curation

Genes (41):
EGF, NTF4, NTRK1, NTRK2, CREB1, NTRK3, NGF, PDE4A, BCL2, GSK3B, CD4, SLC6A4, GRIA2, PLAT, COMT, HK2, DPYD, NTF3, GRPR, ERVW-1, PTGDS, NSF, IFNA1, SOD2, IGF1,
CARF, FOXO3, OPRM1, FKBP5, IL6, APP, TNF, PYY, BDNF, XDH, CCR5, SLC6A3, HTT, PTGS2, AKT1, USF1
